microRNA set: RABAC1
Species: Homo sapiens
Database: miEAA, NPInter mature

microRNAs (3):
- hsa-miR-342-3p
- hsa-miR-425-5p
- hsa-miR-489-3p
